GO term: 5-(carboxyamino)imidazole ribonucleotide mutase activity
Species: Candida tropicalis MYA-3404
Database: Gene Ontology annotations
Description: Catalysis of the reaction: 5-carboxyamino-1-(5-phospho-D-ribosyl)imidazole = 5-amino-1-(5-phospho-D-ribosyl)imidazole-4-carboxylate.
Identifier: GO:0034023
Parent terms: is a intramolecular transferase activity
Aspect: molecular function
Evidence codes: IEA electronic annotation

Genes annotated directly (1):
- ADE2 (phosphoribosylaminoimidazole carboxylase): enables, IEA
